# STAT3 nuclear events downstream of ALK signaling

Organism: Homo sapiens
Source: Harmonizome dataset Reactome Pathways 2024
Set type: pathway
Association: protein-pathway associations from curated pathways
Measurement: association by literature curation

Genes (11):
CD274 HIF1A PRDM1 HDAC1 EP300 SIN3A STAT3 DNMT1 HDAC3 IL2RG HDAC2

Link: https://reactome.org/PathwayBrowser/#/R-HSA-9701898
